Organism: Mus musculus
Source: miEAA, miRWalk Diseases mature

microRNAs (1):
mmu-miR-706

microRNA set: Colonic Diseases
